Organism: Sus scrofa
Source: Gene Ontology annotations
Aspect: molecular function
Evidence codes: IBA biological aspect of ancestor; IEA electronic annotation

Genes annotated directly (2):
- AZIN1 (antizyme inhibitor 1): enables, IEA
- AZIN2 (antizyme inhibitor 2): enables, IBA; IEA

GO term: ornithine decarboxylase activator activity
Binds to and increases ornithine decarboxylase activity.
Identifier: GO:0042978
Parent terms: is a enzyme activator activity; is a ornithine decarboxylase regulator activity
